Organism: Mus musculus
Source: miEAA, GO Annotations indirect mature

microRNAs (36):
- mmu-miR-150-5p
- mmu-miR-410-3p
- mmu-miR-181b-5p
- mmu-miR-24-3p
- mmu-miR-1943-5p
- mmu-miR-98-5p
- mmu-miR-17-5p
- mmu-miR-31-5p
- mmu-miR-1192
- mmu-miR-344d-3p
- mmu-miR-669a-3p
- mmu-miR-495-3p
- mmu-miR-223-3p
- mmu-miR-669a-3-3p
- mmu-miR-690
- mmu-miR-669o-3p
- mmu-miR-425-5p
- mmu-miR-3473a
- mmu-miR-146a-5p
- mmu-miR-1912-3p
- mmu-miR-30e-5p
- mmu-miR-494-3p
- mmu-miR-344e-3p
- mmu-miR-882
- mmu-miR-210-3p
- mmu-miR-142a-3p
- mmu-miR-124-5p
- mmu-let-7i-5p
- mmu-miR-324-3p
- mmu-miR-20a-5p
- mmu-miR-126a-5p
- mmu-miR-410-5p
- mmu-miR-338-3p
- mmu-miR-758-3p
- mmu-miR-155-5p
- mmu-miR-185-5p

microRNA set: branching involved in salivary gland morphogenesis (GO:0060445)
